Transcription factor: TWIST2 (twist family bHLH transcription factor 2)
Species: Homo sapiens
Database: ChEA3 tissue library, liver
Content: genes co-expressed with the factor in samples of this tissue

Co-expressed genes (300):
FOXD1 FOXF1 GLI2 TPM2 FOXL1 PIANP ANO4 TBX2 CHN1 LPAR1 GLT8D2 TSHZ3 NCS1 LGALS1 CORO2B CLIP3 TIMP2 RGMB RP11-404P21.8 CAMK1G TMEM35A GJA3 SYT11 KIRREL1 PXDN
ABCC1 CD44 HOXB5 WNT5B HRH1 DIRAS1 SYNC PARVA AK5 NALF1 KCNK2 EPHB2 PALLD TRHDE CBARP APCDD1L TMTC1 LTBP1 SYDE1 FGF2 UCHL1 DKK3 ARMC9 SFRP1 DDR2
SCARA3 GREM1 PCDHGA12 PPM1AP1 EFEMP2 GALNT5 EYA4 MAP1A TUBA1A MARCHF4 COL6A1 GPR176 RGS20 FMN2 LOXL1 GPSM1 ITGA2 SIX1 SMAD3 CTHRC1 TBX5 ZNF469 PCDHGC3 ADGRB2 FAP
CEND1 SMIM43 SOCS5 INA TAGLN3 CHRM2 MAP4 BDKRB1 CSDC2 PEA15 VIM CALU FRMD6 WLS CDH13 PAMR1 PCDHGA11 CSPG4 TMEM158 LTBP2 LRRC17 NTM GLIS1 CKAP4 EDIL3
CNTNAP1 SHC3 COL1A1 PDLIM4 ITGB1 TWSG1 NAV1 TRIM62 TAGLN EMILIN1 ACTG2 SHANK1 NES PRDM8 RTN4 HIC1 CACNG7 EHD2 LAYN ALDH1L2 SH3RF3 IFNE TPBG SEMA7A IL11
IGFBP6 FZD6 TMEM237 FHOD1 VEGFC RAI14 ADAM19 MRC2 TPM4 MDGA1 DNAI3 MICAL2 ABL1 ARHGAP23 CAVIN1 RP11-989E6.13 DZIP1 COL12A1 BDKRB2 FJX1 CLIC4 AC008522.1 GNA12 POPDC1 CDKN1A
PKM AL022397.1 PAPPA COL5A2 C14orf132 BDNF FZD2 MXRA7 MTCL3 HOXB6 SCARF2 MMP14 VASN LOXL2 C11orf87 SEPTIN11 MYL9 PLPPR4 TRAM2 ACTN1 ZEB1 PCDH18 DNAJC18 FMN1 NIBAN2
COL6A3 AFAP1 SIX4 FKBP10 SH3PXD2A TRPA1 RTL6 HOXA5 RPL7AP28 PDE5A FAM131B AXL PIP5K1C SLC20A1 MEIS3 SGCB P3H3 CAVIN3 ANXA5 NLGN2 PRSS12 FGF5 PYGO1 NACAD PCDHGB7
GPX8 NFIX GAS6 HOMER3 CPT1C TCEAL7 ADAMTSL1 UBTD1 AP2M1 ANGPTL2 ADAMTS14 SPRED3 RASD2 NID2 SGIP1 PCDHGB5 LRRN4CL SACS CHPF2 MMP2 FOXC2 POPDC3 RP11-178C3.8 F2R CAVIN4
DCTN1 NUDT11 NPPC PFN2 LUZP1 MEX3B AC006987.4 MRAS FAM171A2 NIPAL3 DBN1 CLMP TNC MYLK LCE2A FSTL1 TRBV5-8 KITLG SKI DBIL5P RP11-598D12.4 COL16A1 COL1A2 LINC02693 F2RL2
SV2A PRKCA RP11-73M18.2 SNCB S1PR3 ATP6V0CP3 NUMBL NRIP3 STC1 CD248 PGM5P4 SLC6A15 FKBP9 ARMCX2 UACA KCTD10 UBE2Z ADGRA2 ATP8B2 WDR47 IKBIP SNPH GDF5 CNIH2 COL6A2
P2RX6 KIAA0408 FN1 LMNA JCAD TRERF1 HMGN2P3 RRAD HMGA1P1 TP53BP1 SEPTIN2 REEP2 PCDHGA4 ADAM9 RP1-290F12.3 TRIO LRP11 MRGPRF RP11-466G12.2 BEND6 P4HA3 INSYN2B C8orf48 PNMA1 FZD7
